inflammatory bowel disease 1
Rattus norvegicus, Alliance of Genome Resources disease annotations

An inflammatory bowel disease that has material basis in mutations in the NOD2 gene on chromosome 16q12.1.

Identifier: DOID:0110892
Synonyms: IBD1
Parent terms: is a monogenic disease; is a inflammatory bowel disease
Evidence codes: IEA electronic annotation

Associated genes (1):
- Nod2 (nucleotide-binding oligomerization domain containing 2): implicated via orthology, IEA based on Nod2 (Mmu)
